# zonula adherens maintenance

Organism: Xenopus tropicalis
Source: Gene Ontology annotations
Aspect: biological process
Evidence codes: IBA biological aspect of ancestor

Maintaining the zonula adherens junction, the cell-cell adherens junction formed near the apex of epithelial cells.

Genes annotated directly (1):
- plekha7 (pleckstrin homology domain containing A7): involved in, IBA

Identifier: GO:0045218
Parent terms: is a adherens junction maintenance
